Organism: Mus musculus
Source: miEAA, GO Annotations indirect mature

microRNAs (23):
mmu-miR-9-5p mmu-miR-410-3p mmu-miR-210-3p mmu-miR-195a-5p mmu-miR-669a-3-3p mmu-miR-29b-3p mmu-miR-344e-3p mmu-miR-126a-5p mmu-miR-1912-3p mmu-miR-34a-5p mmu-miR-7b-5p mmu-miR-199a-5p mmu-miR-138-5p mmu-miR-204-5p mmu-miR-344d-3p mmu-miR-17-5p mmu-miR-217-5p mmu-miR-22-3p mmu-miR-669a-3p mmu-miR-425-5p mmu-miR-200a-3p mmu-miR-146b-5p mmu-miR-669o-3p

microRNA set: positive regulation of skeletal muscle cell proliferation (GO:0014858)
